Organism: Homo sapiens
Source: miEAA, NPInter mature

microRNAs (31):
hsa-miR-570-3p, hsa-miR-3161, hsa-miR-590-3p, hsa-miR-589-3p, hsa-miR-520a-5p, hsa-miR-204-3p, hsa-miR-296-3p, hsa-miR-373-3p, hsa-miR-302e, hsa-miR-548u, hsa-miR-372-3p, hsa-miR-211-3p, hsa-miR-106b-3p, hsa-miR-520d-5p, hsa-miR-302a-3p, hsa-miR-432-3p, hsa-miR-1323, hsa-miR-520b-3p, hsa-miR-520e-3p, hsa-miR-302b-3p, hsa-miR-598-3p, hsa-miR-495-3p, hsa-miR-3133, hsa-miR-221-3p, hsa-miR-33b-3p,
hsa-miR-302d-3p, hsa-miR-520c-3p, hsa-miR-33a-3p, hsa-miR-219a-1-3p, hsa-miR-155-3p, hsa-miR-890

microRNA set: RBM33
